Organism: Candida parapsilosis CDC317
Source: Gene Ontology annotations
Aspect: cellular component
Evidence codes: IEA electronic annotation

Genes annotated directly (2):
- CPAR2_208520 (uncharacterized protein): located in, IEA
- CWH43 (Cwh43p): located in, IEA

GO term: perinuclear endoplasmic reticulum membrane
The membrane of the perinuclear endoplasmic reticulum, which is the portion of endoplasmic reticulum, the intracellular network of tubules and cisternae, that occurs near the nucleus.
Identifier: GO:1990578
Synonyms: perinuclear ER membrane
Parent terms: is a organelle membrane; part of endoplasmic reticulum membrane; part of perinuclear endoplasmic reticulum
